Organism: Bos taurus
Source: Gene Ontology annotations
Aspect: cellular component
Evidence codes: IBA biological aspect of ancestor; IEA electronic annotation; ISS sequence or structural similarity

Genes annotated directly (4):
- TEX14: located in, IEA; ISS | is active in, IBA
- KLHDC8B (kelch domain containing 8B): is active in, IBA | located in, IEA; ISS
- UNC119 (unc-119 lipid binding chaperone): located in, IEA; ISS | is active in, IBA
- RBM44 (RNA binding motif protein 44): located in, ISS

Genes annotated directly: located in, IEA (17):
- EML4 (EMAP like 4)
- TUBB (tubulin beta class I)
- MTUS2 (microtubule associated scaffold protein 2)
- TUBB1 (tubulin beta 1 class VI)
- KIF23 (kinesin family member 23)
- SEPTIN9 (septin 9)
- PCIF1 (phosphorylated CTD interacting factor 1)
- KIAA1143 (KIAA1143)
- KIF18A (kinesin family member 18A)
- ANAPC7 (anaphase promoting complex subunit 7)
- BIRC5 (baculoviral IAP repeat containing 5)
- TUBB4A (tubulin beta 4A class IVa)
- CD34 (CD34 molecule)
- TUBB3 (tubulin beta 3 class III)
- APC2 (APC regulator of WNT signaling pathway 2)
- PHLPP2 (PH domain and leucine rich repeat protein phosphatase 2)
- IFT43 (intraflagellar transport 43)

GO term: intercellular bridge
A direct connection between the cytoplasm of two cells that is formed following the completion of cleavage furrow ingression during cell division. They are usually present only briefly prior to completion of cytokinesis. However, in some cases, such as the bridges between germ cells during their development, they become stabilised.
Identifier: GO:0045171
Parent terms: is a cellular anatomical structure
